[3H]CGP27492
Homo sapiens, Probes & Drugs

Targets (5):
- KCTD16 (potassium channel tetramerization domain containing 16): agonist; biochemical pActivity 6.2
- KCTD8 (potassium channel tetramerization domain containing 8): agonist; biochemical pActivity 6.2
- GABBR1 (gamma-aminobutyric acid type B receptor subunit 1): agonist; biochemical pActivity 6.2
- KCTD12 (potassium channel tetramerization domain containing 12): agonist; biochemical pActivity 6.2
- GABBR2 (gamma-aminobutyric acid type B receptor subunit 2): agonist; biochemical pActivity 6.2
